inosine catabolic process (GO:0006148)
Homo sapiens, miEAA, GO Annotations indirect mature

microRNAs (16):
- hsa-miR-4504
- hsa-miR-6818-5p
- hsa-miR-16-5p
- hsa-miR-196a-5p
- hsa-miR-1-3p
- hsa-miR-6867-5p
- hsa-miR-186-5p
- hsa-miR-542-3p
- hsa-miR-1296-5p
- hsa-miR-124-3p
- hsa-miR-147a
- hsa-miR-574-5p
- hsa-miR-133a-3p
- hsa-miR-26b-5p
- hsa-miR-4797-5p
- hsa-miR-5010-3p
